# increased susceptibility to hyperoxia-induced injury

Organism: Mus musculus
Source: Mouse Genome Informatics, Mammalian Phenotype annotations of single-gene genotypes

an increased likelihood or extent of damage to cells, tissues, or entire organsim following exposure to toxic levels of oxygen

Genes whose perturbation gives this phenotype (3):
- Ahr (aryl-hydrocarbon receptor): Ahr<tm1Bra>/Ahr<tm1Bra> PMID:15123765
- Sftpb (surfactant associated protein B): Sftpb<tm1Jaw>/Sftpb<+> PMID:10502556
- Sod3 (superoxide dismutase 3, extracellular): Sod3<tm1Mrkl>/Sod3<tm1Mrkl> PMID:7603981

Identifier: MP:0014600
Parent terms: is a increased susceptibility to injury
